Organism: Homo sapiens
Source: Harmonizome dataset NURSA Protein-Protein Interactions
Set type: interacting protein
Association: protein-protein associations by co-occurrence of proteins in complexes recovered using IP-MS
Measurement: protein complex by immuno-precipitation followed by mass spectrometry

Genes (2):
- NIPBL (NIPBL cohesin loading factor)
- GEMIN5 (gem nuclear organelle associated protein 5)

Gene set: GTF2IRD1
GTF2I repeat domain containing 1. The protein encoded by this gene contains five GTF2I-like repeats and each repeat possesses a potential helix-loop-helix (HLH) motif. It may have the ability to interact with other HLH-proteins and function as a transcription factor or as a positive transcriptional regulator under the control of Retinoblastoma protein. This gene plays a role in craniofacial and cognitive development and mutations have been associated with Williams-Beuren syndrome, a multisystem developmental disorder caused by deletion of multiple genes at 7q11.23. Alternative splicing results in multiple transcript variants. [provided by RefSeq, Nov 2010] (NCBI Entrez Gene Database, 9569)
Link: http://www.ncbi.nlm.nih.gov/gene/9569
